tial1
Homo sapiens, Harmonizome dataset GeneRIF Biological Term Annotations

TIA1 cytotoxic granule-associated RNA binding protein-like 1. The protein encoded by this gene is a member of a family of RNA-binding proteins, has three RNA recognition motifs (RRMs), and binds adenine and uridine-rich elements in mRNA and pre-mRNAs of a wide range of genes. It regulates various activities including translational control, splicing and apoptosis. Alternate transcriptional splice variants, encoding different isoforms, have been characterized. The different isoforms have been show to function differently with respect to post-transcriptional silencing. [provided by RefSeq, Jul 2008] (NCBI Entrez Gene Database, 7073)

Set type: biological term
Association: gene-biological term associations from literature-supported statements describing functions of genes
Measurement: association by literature curation

Genes (3):
PLOD2, TIA1, TIAL1
